# Skor1

Organism: Mus musculus
Source: miEAA, miRTarBase mature

microRNAs (2):
- mmu-miR-350-3p
- mmu-miR-3065-5p
